Organism: Caenorhabditis elegans
Source: WormEnrichr library GO Biological Process 2018
Set type: genes annotated to a Gene Ontology biological process

Genes (10):
mec-10, mec-9, mec-4, mec-15, mec-5, mec-14, mec-12, mec-7, mec-6, mec-2

Gene list: regulation of detection of mechanical stimulus involved in sensory perception of touch (GO:1905787)
